# Non-midline cleft lip

Organism: Homo sapiens
Source: DisGeNET, all sources
Class: Congenital Abnormality

Score 0.1 to 0.3 (16):
- DHODH (dihydroorotate dehydrogenase (quinone))
- DMPK (DM1 protein kinase)
- FGFR1 (fibroblast growth factor receptor 1)
- GJA1 (gap junction protein alpha 1)
- HOXD13 (homeobox D13)
- IRF6 (interferon regulatory factor 6)
- NBN (nibrin)
- RET (ret proto-oncogene)
- TFAP2A (transcription factor AP-2 alpha)
- ITGA8 (integrin subunit alpha 8)
- TP63 (tumor protein p63)
- SF3B4 (splicing factor 3b subunit 4)
- PIGN (phosphatidylinositol glycan anchor biosynthesis class N)
- FGF20 (fibroblast growth factor 20)
- GREB1L (GREB1 like retinoic acid receptor coactivator)
- DDX59 (DEAD-box helicase 59)

UMLS: C4021020
